ATG11
Saccharomyces cerevisiae, YeastEnrichr library PPI Hubs BioGRID 2018

Set type: interaction partners of the named gene

Genes (70):
ALT1, APE1, APM4, ATG1, ATG11, ATG12, ATG13, ATG17, ATG19, ATG20, ATG29, ATG31, ATG32, ATG34, ATG36, ATG39, ATG40, ATG9, BDF1, BET1, BMH1, BMH2, CCDC36, CCR4, CDC3,
CHA4, COY1, CRM1, DHH1, DNM1, ESA1, FIS1, FKS1, GTA1, HRR25, IML3, ISW1, MCM16, MPT5, PCF11, PEP12, PHO81, PIL1, PMR1, RCK2, RPA14, RPC19, RPC40, SEC23, SFT2,
SMY1, SPC72, SPO14, SPRY2, SSA1, SSA2, SSO1, STB2, TOP1, TRS85, TVP23, TYE7, VPS1, VPS21, VPS34, VTI1, YDR124W, YIP3, YPT1, YPT7
